Disease: congenital hypomyelinating neuropathy 1
Species: Mus musculus
Database: Rat Genome Database disease ontology annotations
Description: A congenital hypomyelinating neuropathy that has material basis in homozygous or heterozygous mutation in the EGR2 gene on chromosome 10q21.
Identifier: DOID:0110195
Synonyms: Charcot-Marie-Tooth disease, demyelinating, type 4E; Charcot-Marie-Tooth disease type 4E; Charcot-Marie-Tooth Neuropathy, Type 4e; CHN1; CMT4E; Hypomyelination, severe congenital
Parent terms: is a Charcot-Marie-Tooth disease type 4; is a autosomal dominant disease; is a autosomal recessive disease; is a congenital hypomyelinating neuropathy
Evidence codes: IAGP association of genotype and phenotype; ISO sequence orthology

Genes annotated directly (3):
- Cntnap1 (contactin associated protein-like 1): ISO from ClinVar PMID:25741868
- Egr2 (early growth response 2): IAGP from MouseDO; ISO from CTD; ISO from OMIM; 1 more
- Mpz (myelin protein zero): ISO from ClinVar PMID:10071056
